Relations of Homo sapiens L3HYPDH in curated interaction databases, through Pathway Commons

L3HYPDH interacts with ACOT9 (IntAct/BioGRID) [PMID 26186194, 28514442]; ALDH7A1 (IntAct/BioGRID) [PMID 26186194, 28514442]; CCNE2 (IntAct/BioGRID) [PMID 26186194, 28514442, 33961781]; CCNF (BioGRID) [PMID 36114006]; CDK2 (BioGRID) [PMID 33961781]; CHEK1 (BioGRID) [PMID 26186194]; CPZ (IntAct/BioGRID) [PMID 26186194, 28514442, 33961781]; DDX19B (BioGRID) [PMID 33961781]; DIXDC1 (IntAct/BioGRID) [PMID 26186194, 28514442, 33961781]; ENG (IntAct/BioGRID) [PMID 31540324]; GSTK1 (BioGRID) [PMID 26186194, 33961781]; HELZ (BioGRID) [PMID 33961781]; HNRNPA1L2 (BioGRID) [PMID 35831314]; IP6K3 (IntAct/BioGRID) [PMID 28514442, 33961781]; KLK5 (BioGRID) [PMID 33961781]; MISP (BioGRID) [PMID 33961781]; MMUT (BioGRID) [PMID 26186194]; NEK4 (IntAct/BioGRID) [PMID 25798074]; NKIRAS2 (BioGRID) [PMID 26186194, 33961781]; PLEKHA4 (BioGRID) [PMID 31091453]; POLR3C (IntAct/BioGRID) [PMID 26186194, 28514442]; RDH13 (BioGRID) [PMID 26186194, 33961781]; RNASE13 (BioGRID) [PMID 33961781]; RPL22L1 (IntAct/BioGRID) [PMID 26186194, 28514442, 33961781]; RPS14 (IntAct/BioGRID) [PMID 28514442, 33961781].
L3HYPDH interacts with SLC39A4 (BioGRID) [PMID 33961781]; SNTB2 (BioGRID) [PMID 33961781]; SRP14 (BioGRID) [PMID 33961781]; TCAF1 (BioGRID) [PMID 33961781]; THUMPD3 (BioGRID) [PMID 26186194]; TRIM67 (BioGRID) [PMID 36215168]; UHMK1 (BioGRID) [PMID 33961781]; UTRN (IntAct/BioGRID) [PMID 26186194, 28514442, 33961781]; WDFY1 (BioGRID) [PMID 22939629].